cerivastatin
Homo sapiens, Harmonizome dataset Guide to Pharmacology Chemical Ligands of Receptors

(3R,5S)-3,5-dihydroxyhept-6-enoic acid in which the (7E)-hydrogen is substituted by a 4-(4-fluorophenyl)-2,6-diisopropyl-5-(methoxymethyl)pyridin-3-yl group. Formerly used (as its sodium salt) to lower cholesterol and prevent cardiovascular disease, it was withdrawn from the market worldwide in 2001 following reports of a severe form of muscle toxicity. (Chemical Entities of Biological Interest Ontology, CHEBI_3558)

Link: http://www.guidetopharmacology.org/GRAC/LigandDisplayForward?ligandId=2950
Set type: ligand (chemical)
Association: receptor-ligand (chemical) associations by expert curation
Measurement: association by literature curation

Genes (1):
- HMGCR (3-hydroxy-3-methylglutaryl-CoA reductase)
